RXRA (retinoid X receptor alpha) (part 8 of 8)
Homo sapiens, UniBind robust binding sites

Method: ChIP-seq peaks with a well-placed motif match, within 1000 bases of a transcription start site; from most of the collection's experiments

Genes with a site, most supported first, continued:
ENSG00000234060, LCT-AS1, CXCR4, THSD7B, QTMAN-AS1, ENSG00000273537, ENSG00000277444, ENSG00000232606, ENSG00000287115, ENSG00000229143, AC105402.4, ENSG00000228236, AC104777.1, ERMN, RNU6-436P, ENSG00000289488, RPL7AP22, TANC1, AC092153.1, LOC100131736, AC009487.1, AC009487.3, DPP4, FAP, SNORA70F,
ENSG00000224331, COBLL1, SLC38A11, AC019197.1, SCN2A, SCN9A, B3GALT1, AC073050.1, ENSG00000231550, SSB, GORASP2, SLC25A12, HAT1, METAP1D, DLX1, DLX2-DT, RAPGEF4, ENSG00000289296, GPR155, ENSG00000226853, RNU6-763P, HOXD13, HOXD11, HOXD1, HAGLR,
MIR7704, MTX2, ENSG00000237655, OSBPL6, FKBP7, ENSG00000237298, ENSG00000236153, ENSG00000234595, PPP1R1C, DUSP19, COL5A2, AC005540.1, ENSG00000280083, TMEFF2, LOC100419812, HECW2-AS1, HECW2, ENSG00000225979, AOX1, ENSG00000284084, ENSG00000291279, ORC2, ENSG00000183308, TMEM237, AC007279.2,
FZD7, AC069148.1, ENSG00000224463, SNORD70B, ENSG00000289490, FAM117B, RNU6-474P, CTLA4, LOC100132669, SNORD51, ENSG00000277502, snoZ196, ZDBF2, ADAM23, ENSG00000237892, AC007879.3, SAILR, CRYGC, PTH2R, RNA5SP118, SPAG16, ENSG00000196096, ABCA12, AC122136.1, MARCHF4,
AC098820.3, LOC124907978, ENSG00000287498, DIRC3, MIR6809, CXCR2, CATIP, SLC11A1, LOC124906119, CFAP65, MIR3131, ABCB6, PTPRN, AC009955.2, LOC105373888, ENSG00000231802, CT75, RNF228, MOGAT1, ENSG00000224121, ENSG00000234193, CUL3, MIR4439, ENSG00000289265, AC062015.1,
COL4A4, COL4A3, SCYGR10, CCL20, PID1, LOC124907995, SLC16A14, ENSG00000283451, GPR55, AC012507.3, C2orf72, AC009407.1, MIR4777, PDE6D, NPPC, CHRNG, SNORC, UGT1A7, DNAJB3, TRPM8, ENSG00000280744, LOC101927896, AGAP1, AC084030.1, AC112721.2,
PRLH, AC012076.1, RAMP1, LOC124900521, KLHL30, ENSG00000279484, LINC02610, AC012485.1, HES6, PER2, ENSG00000283635, AC012485.2, IFT54, AC093585.1, STK25, ENSG00000289555, D2HGDH, AC114730.1, ENSG00000224160, DEFB132, AL034548.1, TBC1D20, SCRT2, ENSG00000270299, SNPH,
AL359916.1, ENSG00000226644, ENSG00000286022, AL121899.4, NOP56, MIR1292, EBF4, CPXM1, ENSG00000241690, C20orf141, UBOX5-AS1, SLC4A11, AL109976.1, LINC01730, AL356414.1, ADRA1D, PRND, PRNT, AL133396.2, BMP2, AL354824.1, SNAP25, LOC128706665, JAG1, AL158042.1,
AL161938.1, AL109838.1, ISM1, FLRT3, BFSP1, RNA5SP477, RPS15AP1, ENSG00000278410, LINC01427, LOC124904963, ENSG00000230492, THBD, RNA5SP478, CST9, AL121894.2, ENSG00000236168, RNU1-23P, ENSG00000232200, CST7, ENSG00000175170, FRG1BP, REM1, DEFB124, LINC00028, MIR3193,
COX4I2, ABALON, ENSG00000226239, C20orf203, DNMT3B, RPL12P3, ITCH, ENSG00000289720, MAP1LC3A, NCOA6, GGT7, MIR1289-1, ROMO1, NFS1, SLA2, SRC, TGM2, BPI, ACTR5, LINC01370, CHD6, L3MBTL1, SGK2, IFT52, Z98752.4,
JPH2, R3HDML-AS1, TTPAL, SERINC3, ENSG00000283440, AL118522.1, TOMM34, KCNS1, AL021578.1, SDC4, WFDC10A, UBE2C, AL008726.1, SLC12A5, SLC12A5-AS1, ZNF334, OCSTAMP, SLC13A3, EYA2, ENSG00000289848, ENSG00000224565, AL035106.1, PREX1, SNORD12B, ENSG00000231878,
RNU6-919P, SPATA2, SNAI1, ENSG00000231265, CEBPB, PARD6B, BCAS4, NFATC2, ENSG00000235415, ENSG00000287886, AC006076.1, ENSG00000241721, MC3R, MIMS2, ENSG00000124097, AL354984.1, ENSG00000270411, RAB22A, ENSG00000225806, TAF4, LAMA5, MIR1-1HG, NTSR1, TCFL5, SLC17A9,
ENSG00000272259, GMEB2, MHENCR, TNFRSF6B, AL121845.4, ENSG00000273047, ENSG00000229299, ABHD16B, RNU1-134P, MIR647, MIR1914, MYT1, ENSG00000286155, AJ239318.1, HSPA13, SAMSN1, GAPDHP16, ASMER1, AF127577.3, BTG3-AS1, NCAM2, LINC01684, AJ006995.1, ENSG00000178457, HEMK2,
CCT8, ENSG00000232118, GRIK1-AS3, KRTAP21-3, SOD1, ENSG00000234509, ENSG00000237138, MRAP, AP000282.1, AP000290.1, ITSN1, CRYZL1, LINC01436, ENSG00000226054, CHAF1B, CLDN14, RNU6-696P, ENSG00000289927, KCNJ15, LINC00114, AF129408.1, GET1-SH3BGR, JCADP1, PCP4, BACE2,
MIR3197, FAM3B, ENSG00000289322, TFF1, SLC37A1, ENSG00000289546, MTND5P1, ENSG00000228709, SUMO3, AL844908.2, PICSAR, SSR4P1, BX322557.2, COL18A1, ENSG00000273796, COL6A2, ENSG00000227438, SPATC1L, ENSG00000228404, LOC128092249, ENSG00000290931, AC007666.2, BID, AC016026.2, PEX26,
AC016027.1, ENSG00000288683, ENSG00000260924, ENSG00000289481, SEPTIN5, SEPT5-GP1BB, RPL8P5, MIR4761, MIR3618, ZDHHC8, PRODHLP, DGCR6L, AC007663.3, ENSG00000285314, P2RX6, SLC7A4, ENSG00000291240, AP000553.3, AP000553.9, YPEL1, RNA5SP493, MAPK1, IGLV4-69, IGLVV-66, ENSG00000253823,
ENSG00000233720, ENSG00000224465, IGLV6-57, AC245060.2, IGLV9-49, IGLV1-47, IGLV1-40, ENSG00000253889, PRAME, PRAME-AS, IGLV3-32, AC244250.1, ENSG00000253822, ENSG00000254240, ENSG00000274381, IGLV3-9, ENSG00000289120, IGLV2-8, MIR650, IGLV3-7, ENSG00000226420, IGLJ5, LOC124905170, RSPH14, RPS10P30,
ENSG00000225413, LOC124900476, DERL3, SLC2A11, AP000350.5, ENSG00000251357, DDT, ENSG00000290199, SUSD2, AP000355.1, LOC124905092, LRP5L, GRK3, GRK3-AS1, ASPHD2, MIR548J, Z95115.2, CRYBB1, MIAT, ENSG00000231369, C22orf31, GAS2L1, NEFH, AC000035.1, AC004882.3,
LIF-AS1, ENSG00000279699, SF3A1, CCDC157, AC005005.3, LIMK2, RFPL2, Z73495.1, AL022334.2, ENSG00000288777, RBFOX2, APOL4, APOL1, FOXRED2, LL22NC01-81G9.3, KCTD17, ELFN2, LGALS2, SH3BP1, ENSG00000285304, H1-0, POLR2F, C22orf23, BAIAP2L2, TMEM184B-AS1,
TMEM184B, KDELR3, DMC1, DNAL4, APOBEC3H, AL031590.1, TAB1, MIURF, RPS19BP1, GRAP2, TMA7B, L3MBTL2, PMM1, ENSG00000184068, WBP2NL, LINC01315, A4GALT, TTLL1, Z82214.1, SCUBE1-AS1, ENSG00000279642, LINC00229, RNU6-1161P, ENSG00000289160, ENSG00000230634,
LINC02925, TAFA5, ENSG00000236867, TUBGCP6, ENSG00000288871, MAPK11, CR559946.1, DENND6B, ADM2, CIMAP1B, ARSA, ENSG00000289244, AC000050.1, ENSG00000251322, RPL23AP82, MIR4790, AC066585.1, CAV3, AC022007.1, LINC00852, GHRLOS, ENSG00000276678, ATP2B2, ATP2B2-IT1, TAMM41,
ENSG00000251038, IQSEC1, ENSG00000223398, HDAC11, HDAC11-AS1, RNU6-454P, METTL6, MIR4270, ENSG00000270739, RFTN1, ENSG00000229421, ENSG00000272166, NEK10, RBMS3-AS2, H3P11, CCR4, SUSD5, FBXL2, LOC124909362, ARPP21-AS1, TRANK1, AC097359.3, DLEC1, SCN5A, MIR6822,
CX3CR1, SNORA6, AC099332.1, MYRIP, ZNF619, ENSG00000289169, LOC105377043, VIPR1, ENSG00000232354, LOC124906232, CCDC13-AS1, ZNF662, GASK1A, ENSG00000227245, AC092042.4, ABHD5, ENSG00000271192, AC006058.3, ZNF502, ZNF501, EXOSC7, TMEM158, ENSG00000232455, RN7SL145P, FLT1P1,
CCR3, CCR5, LRRC2-AS1, AC104304.3, TMIE, ENSG00000280173, SPMIP3P1, VPS26BP1, PFKFB4, NCKIPSD, MIR425, KLHDC8B, RNA5SP130, BSN, BSN-DT, TRAIP, AC105935.2, GNAT1, MIR6872, NPRL2, CYB561D2, ENSG00000272104, GRM2, PCBP4, DUSP7,
TLR9, ENSG00000173366, ENSG00000242797, PPP2R5CP, SNORD19, ENSG00000252787, ENSG00000280904, ITIH4-AS1, STIMATE, STIMATE-MUSTN1, AC097015.1, CACNA1D, CHDH, IL17RB, LRTM1, AC097358.2, IL17RD, PXK, FAM3D, CFAP20DC-AS1, ENSG00000240097, MIR548BB, C3orf49, LINC00994, ENSG00000239926,
ADAMTS9-AS2, ADAMTS9, SLC25A26, KBTBD8, AC020655.1, UBA3, MIR1284, ENSG00000163602, SHQ1, PPP4R2, CNTN3, ZNF717, ROBO2, AC117461.1, LINC02050, VGLL3, MIR4795, HSPE1P19, ARL6, LINC00973, AC078828.1, TMEM45A, TRMT10C, AC079382.2, ENSG00000242759,
DUBR, LINC01215, MORC1, RNU6-1236P, DIMT1P1, MIR567, CCDC80, ENSG00000242770, BOC, DRD3, AC093010.2, LINC03051, IGSF11, ENSG00000240471, RFKP3, HCLS1, SLC15A2, CASR, KPNA1, LOC107984000, CCDC14, SNX4, LOC124909425, ZXDC, AC112482.2,
LINC02016, MIR6825, SEC61A1, ENSG00000239503, RN7SL698P, CFAP92, AC108673.2, COPG1, EFCAB12, IFT122, RN7SL752P, AC097105.1, ENSG00000250129, UBA5, ACAD11, NPHP3, NPHP3-AS1, NPHP3-ACAD11, ENSG00000251011, RNU6-678P, ENSG00000244062, C3orf36, SLCO2A1, PPP2R3A, AC096992.2,
AC007159.1, DZIP1L, ENSG00000286396, FAIM, NMNAT3, RASA2, TRPC1, AC072028.1, ENSG00000241592, PLSCR4, ENSG00000240216, TM4SF18, EEF1A1P45, ENSG00000239351, PFN2, LINC01998, ENSG00000278234, ENSG00000289086, ERICH6, ERICH6-AS1, ENSG00000244668, ENSG00000244265, LOC124909446, P2RY14, ENSG00000289315,
RPL21P42, DHX36, PLCH1, MISO1, MLF1, MLF1-DT, RARRES1, LOC100287290, IL12A, IFT80, B3GALNT1, SLITRK3, LINC01322, ZBBX, RPL21P43, SLC7A14-AS1, AC026316.2, EIF5A2, FNDC3B, AC104640.1, KCNMB3, LOC124906348, AC125613.1, ENSG00000276690, ENSG00000240063,
LAMP3, KLHL24, YEATS2, AC131235.3, ENSG00000288576, SENP2, IGF2BP2-AS1, MIR548AQ, NMRAL2P, DGKG, RPL39L, RTP4, SST, AC022498.1, FLJ42393, ENSG00000224563, P3H2, P3H2-AS1, FGF12, LOC124906319, PLAAT1, ENSG00000214145, ENSG00000271483, RNU6-1101P, ENSG00000232873,
FAM43A, RNU6ATAC24P, AC233280.1, AC124944.3, ENSG00000289747, ENSG00000290762, SDHAP1, ENSG00000237418, ENSG00000225770, NRROS, ENSG00000288990, NCBP2-AS1, MIR4797, ENSG00000242686, PCGF3-AS2, CTBP1-AS, NICOL1, SLC75A1, LRPAP1, LYAR, ZBTB49, EVC, S100P, ENSG00000279859, CFAP184-OT1,
PSAPL1, AFAP1, LOC389199, MIR95, ABLIM2, AC105345.1, USP17L24, SLC2A9, CLNK, ENSG00000249334, LINC02360, AC007370.1, NKX3-2, ENSG00000250634, KLF17P2, FGFBP2, RPL31P25, ENSG00000289849, ENSG00000251516, ENSG00000289201, ANAPC4, ENSG00000248340, ENSG00000288940, PCDH7, AC110790.1,
PGM2, LINC01258, TLR1, TLR6, MIR4802, NSUN7, ENSG00000287182, ENSG00000250906, UCHL1, UCHL1-DT, ENSG00000249216, LINC00682, BEND4, AC107398.3, RPL21P52, USP46, USP46-DT, FIP1L1, ENSG00000282278, LNX1-AS1, COMMD5P1, LNX1, CHIC2, ENSG00000287534, GSX2,
KIT, CRACD, IGFBP7-AS1, AC093725.2, STAP1, LOC100419046, UGT2B17, UGT2B15, AC021146.12, LOC100422020, UGT2B11-AS1, UGT2A2, PRR27, GRSF1, GC, ADAMTS3, AFM, PPBPP1, CXCL1, PPBPP2, MTHFD2L, AC093677.2, EREG, AREG, CDKL2,
CXCL10, CXCL11, CCDC158, RPL7P17, CXCL13, FRAS1, AC112253.1, PAQR3, ENSG00000249307, KPNA2P1, SCD5, RNU6-615P, AC073840.1, HPSE, ENSG00000274154, WDFY3, WDFY3-AS2, AC131944.1, ENSG00000289034, RNU6-112P, MMRN1, GRID2, BMPR1B, ENSG00000249599, TSPAN5,
ENSG00000260641, ADH5, LOC100507053, ADH4, TRMT10A, H2AZ1, RPL21P49, LRRC37A15P, ENSG00000224207, ENSG00000251288, BDH2, CXXC4-AS1, CXXC4, GIMD1, DKK2, ETNPPL, COL25A1, COL25A1-DT, CASP6, ENSG00000288913, PITX2, ENSG00000251312, LINC02945, LOC105377378, TRAM1L1,
PRSS12, PDE5A, PRDM5, NDNF, ENSG00000250344, TNIP3, RNU6-948P, ANXA5, BBS7, BBS7-DT, TRPC3-AS1, LOC124900774, LINC01091, ENSG00000241651, ENSG00000289243, ENSG00000250195, RN7SL382P, MAML3, CLGN, TBC1D9-AS1, AC106871.1, AC092435.1, GATB, MIR3140, FHDC1,
ENSG00000287642, DCHS2, ENSG00000287770, ENSG00000250910, LOC105377503, CTSO, ENSG00000280140, GASK1B-AS1, NPY1R, MARCHF1, MSMO1, DDX60, ENSG00000289249, GALNTL6, GALNT7, ENSG00000290017, LINC02269, HPGD, ENSG00000251584, WDR17, VEGFC, AC079766.1, AC074194.1, RN7SL28P, CASP3,
PRIMPOL, ENSG00000289197, ENSG00000249679, RNU6-1055P, F11-AS1, LINC01262, ENSG00000250666, RNA5SP174, LRRC14B, CEP72, ENSG00000249650, ZDHHC11, ENSG00000248949, LINC02982, TERLR1, TERT, ENSG00000271119, ENSG00000291055, RN7SKP73, LOC100419318, ENSG00000279698, AC027335.1, SEMA5A, SNHG18, CCT5,
ATPSCKMT, ROPN1L, ENSG00000250600, FBXL7, RETREG1-AS1, LINC02218, CDH18, GUSBP1, AC010445.1, PRDM9, AC113370.1, ENSG00000162685, ENSG00000226400, ENSG00000277878, ENSG00000289601, RNU6-378P, ZFR, DNAJC21, ENSG00000250886, IL7R, SLC1A3-AS1, WDR70, ENSG00000248461, MIR3650, AC114977.2,
AC008945.2, PRELID3BP5, ENSG00000249888, ENSG00000188850, LINC02118, ITGA2, ITGA2-AS1, GPX8, CDC20B, MIR449C, ENSG00000279883, IL31RA, AC008914.1, ENSG00000251435, MIER3, GAPT, PART1, ENSG00000273701, ENSG00000275634, ELOVL7, IPO11, RPL35AP14, HTR1A, ENSG00000248288, PPWD1,
CENPK, CD180, ENSG00000253536, ENSG00000285804, AC093278.2, ENSG00000249743, ARHGEF28, ENSG00000289535, SAP18P1, F2RL1, ENSG00000289924, SNORA47, ENSG00000249372, ENSG00000214890, DMGDH, BHMT2, ENSG00000251675, SSBP2, VCAN, MIR4280, ENSG00000285190, ENSG00000250705, MEF2C-AS1, ENSG00000288740, LINC01339,
AC026780.2, NR2F1-AS1, ENSG00000249175, GLRX, MIR583HG, ENSG00000289337, RNU6-524P, ENSG00000249746, AC020900.1, LIX1, ENSG00000248202, ENSG00000251553, RGMB-AS1, AC008522.1, EFNA5, ENSG00000271849, EPB41L4A, REEP5, MCC, KCNN2, AK3P4, LOC105379130, FEM1C, CDO1, LOC124900192,
RNU6-373P, PRR16, ZNF474-AS1, SNCAIP, ENSG00000272139, PRDM6, PRDM6-AS1, ALDH7A1, FBN2, ACSL6, ENSG00000231585, ENSG00000281938, CSF2, MIR3936, SEPTIN8, ENSG00000279691, ENSG00000288758, WSPAR, VDAC1, AC008608.2, ENSG00000250564, C5orf24, KLHL3, NPY6R, NME5,
SIL1, MZB1, PROB1, SPATA24, DNAJC18, ECSCR, ENSG00000279686, SMIM33, CXXC5-AS1, PSD2-AS1, AC008667.3, AC008667.4, ZMAT2, VTRNA1-2, PCDHB2, PCDHB9, PCDHB10, PCDHGB2, PCDHGC3, AC005740.4, GNPDA1, SPRY4, HMHB1, ENSG00000248493, RNA5SP196,
AC010251.1, JAKMIP2-AS1, AC011352.1, AC011352.3, ENSG00000250346, ABLIM3, ENSG00000253865, MIR145, ARHGEF37, AC022100.1, PDGFRB, CD74, MYOZ3, ENSG00000250309, IRGM, GPX3, AC011374.1, CLMAT3, ENSG00000253921, GLRA1, HAVCR1, CYFIP2, ADAM19, SOX30, C5orf52,
AC025437.4, AC025437.3, AC091979.2, ENSG00000279204, UBLCP1, ENSG00000288764, IL12B, ENSG00000249738, CCNJL, C1QTNF2, ZBED8, ATP10B, AC011363.1, GABRG2, AC008705.2, ENSG00000253978, SLIT3, C5orf58, LCP2, ENSG00000288615, KCNMB1, KCNIP1-OT1, ENSG00000253348, LOC105377727, NEURL1B,
AC008429.3, ENSG00000253428, NSG2, ENSG00000270839, HRH2, ARL10, UNC5A, NSD1, B4GALT7, AC106795.3, RMND5B, HNRNPAB, ENSG00000289390, PHYKPL, ENSG00000253698, ZNF879, ZNF354C, ADAMTS2, ENSG00000290043, LTC4S, ENSG00000285865, MAPK9, TRIM7, SNORD96A, AL357054.4,
MIR6720, ENSG00000232999, ENSG00000229282, TUBB2A, PSMG4, SLC22A23, ENSG00000270504, AL034376.2, LYRM4-AS1, FARS2-AS1, FARS2-AS2, ENSG00000203498, RPS3P4, DSP, EEF1E1, LOC105374910, ENSG00000265818, SLC35B3, MAK, SYCP2L, ELOVL2-AS1, AL139807.1, TMEM170B, LINC02530, PHACTR1,
ENSG00000145979, ENSG00000289257, RNF182, CD83, AL353152.2, AL080313.1, LOC105374943, ENSG00000289958, JARID2-AS1, 5S_rRNA, MYLIP, CAP2, DEK, MBOAT1, ENSG00000227803, AL031767.1, LOC105374971, ENSG00000260455, PRL, RNU6-391P, AL133268.2, ENSG00000219682, KATNBL1P5, ENSG00000242387, SLC17A2,
H3C3, ENSG00000291338, H2AC9P, H4C6, H3C7, H2BC9, BTN3A2, BTN2A3P, GUSBP2, ENSG00000287966, ENSG00000290009, H2BC13, H2AC13, ENSG00000217862, H3C11, H4C13, H2BC17, H2AC17, ZKSCAN8, PGBD1, ENSG00000287279, LINC00533, RN7SL471P, OR2H1, MAS1LP1,
UBD, GABBR1, HLA-F, ENSG00000225864, HLA-J, ENSG00000237669, TRIM40, HLA-L, ENSG00000226577, ENSG00000288805, ENSG00000237923, SFTA2, ENSG00000233529, PSORS1C1, ENSG00000228432, AL671883.3, LINC01149, MICB-DT, SNORD84, TNF, MSH5, MSH5-SAPCD1, EHMT2, ENSG00000229776, TNXB,
ENSG00000286974, PRRT1, HLA-DMB, AL645941.3, HLA-DPB1, HLA-DPA1, HLA-DPB2, ENSG00000291111, ENSG00000237398, ENSG00000230313, GRM4, KRT18P9, ENSG00000288879, ARMC12, ENSG00000232909, ENSG00000224666, MIR3925, RAB44, FGD2, ENSG00000216412, MDGA1, ENSG00000218986, TDRG1, LINC00951, ENSG00000237947,
UNC5CL, TREML1, ENSG00000290034, TRERF1, PPP2R5D, PPP2R5D-DT, RRP36, PTK7, ENSG00000245261, TTBK1, CRIP3, MIR4647, ENPP4, AL035701.1, CRISP1, IL17F, ENSG00000218363, ENSG00000289276, LOC730101, GSTA2, AL034374.1, NANOGP3, BEND6, ZNF451, LINC00680,
LOC101927293, ENSG00000283352, RNA5SP208, ENSG00000227706, AL713998.4, B3GAT2, ENSG00000279289, ENSG00000285844, MIR4282, ENSG00000226840, RN7SL827P, ENSG00000217488, ENSG00000230309, AL132875.3, ELOVL4, LOC124901351, LINC02542, TPBG, ENSG00000286875, ME1, ENSG00000216523, SNORD50B, C6orf163, CNR1, ENSG00000234426,
PM20D2, PM20D2-AS1, CASP8AP2, BACH2, ENSG00000260271, EPHA7, ENSG00000287683, KLHL32, ENSG00000187472, FBXL4, TSTD3P, ENSG00000216378, LOC105377918, LIN28B, RNU6-1106P, ENSG00000284999, RNU6-527P, RNU6-117P, CD24, BEND3, RPL23AP50, ENSG00000279498, LINC00222, ENSG00000230290, RNU6-653P,
ENSG00000260188, ENSG00000217041, ENSG00000229276, LOC124901497, ENSG00000236347, ENSG00000288916, ENSG00000289925, LINC02880, TSPYL4, CALHM6, ZUP1, VGLL2, ENSG00000287253, ROS1, MAN1A1, AL078600.1, ENSG00000218180, HSF2, ENSG00000277408, RNF217, HEY2-AS1, TRMT11, SAMD3, TMEM200A, ARG1,
LOC100421775, MIR548AJ1, ENSG00000280155, RBM11P1, ENSG00000223586, SLC2A12, RNA5SP218, Z84486.1, LINC01010, LINC03002, AL445190.1, ENSG00000236703, LOC124901407, ENSG00000216519, RPL35AP3, AL135902.2, LINC02539, HECA, TXLNB, LOC100129844, LINC01625, LOC100129554, ADGRG6, ENSG00000257065, SF3B5,
ENSG00000288551, ADGB, STXBP5, SAMD5, NUP43, ENSG00000285991, ENSG00000216621, ULBP2, ULBP1, RAET1M, PPP1R14C, AKAP12, ZBTB2, SYNE1-AS1, SYNE1, MYCT1, ENSG00000217372, AL080276.2, AL590867.1, CNKSR3, LOC101928868, MTRES1P1, MIR3692, SERAC1, GTF2H5,
SRP72P2, FNDC1, AIRN, MAP3K4, MAP3K4-AS1, AGPAT4, ENSG00000286805, AL031121.3, AL133538.1, ENSG00000112541, LINC00602, HNRNPA1P49, ENSG00000249141, LINC02538, ENSG00000287594, FRMD1, ENSG00000237987, DACT2, THBS2, AL135910.1, AL603783.1, FAM20C, PDGFA, PDGFA-DT, PRKAR1B-AS1,
CYP2W1, CHLSN, ENSG00000271163, MIR4648, AMZ1, RN7SKP130, SDK1, ENSG00000287541, RADIL, ENSG00000188365, AC093620.1, TNRC18, ENSG00000290091, AC092171.4, ENSG00000273084, RNF216-IT1, SNORA80D, RNU6-218P, INTS15, CCZ1B, LOC107986763, ENSG00000236712, CCNB2P1, VWDE, AC011891.2,
SNX13, ENSG00000279048, TWIST1, AC003986.3, POLR1F, ITGB8, RAPGEF5, ENSG00000105889, IL6, IL6-AS1, GPNMB, ENSG00000228953, AC003093.1, OSBPL3, SPMIP4, HOXA4, HOXA3, HOXA-AS3, HOXA7, HOXA9, MIR196B, HOXA10, HOXA10-HOXA9, ENSG00000276496, ENSG00000278334,
HOXA13, ENSG00000243766, ENSG00000276609, RPS2P30, AC005162.2, ENSG00000237065, WIPF3, SCRN1, MTURN, LOC105375216, ENSG00000290103, AC004691.1, ENSG00000237004, AC008080.3, NPSR1-AS1, ENSG00000287249, LINC03013, AC006960.3, AC006960.2, TRGJP2, TRGJP1, TRGV11, ENSG00000231916, TRGV9, TRGV8,
TRGV5P, TRGV5, TRGV4, TRGV3, TRGV2, TRGV1, ENSG00000106540, AC004837.3, INHBA, LOC124901619, DBNL, ENSG00000288746, MYO1G, SEPTIN7P2, ENSG00000291208, SYSRN, LINC03209, LOC730338, AC020743.1, IKZF1, LOC124901632, ENSG00000280890, ZNF713, ENSG00000249773, CCT6A,
PSPH, ENSG00000213644, VN1R38P, ZNF107, MTDHP1, RNU6-1229P, ENSG00000239985, CCT6A3P, ENSG00000289108, CCT6P1, CCT6A2P, ENSG00000229886, TPST1, ENSG00000177418, ENSG00000232546, AC005482.1, TRIM50, STX1A, ELN, LAT2, AC211433.2, GTF2IRD2B, RHBDD2, ENSG00000227038, ZP3,
LOC100421387, ENSG00000222024, MAGI2, SNRPBP1, CD36, HGF, CACNA2D1, ABCB1, ADAM22, AC003991.1, AC002456.1, AC002458.1, LRRD1, AC007566.1, PEX1, RBM48, SAMD9, SAMD9L, TFPI2, ENSG00000234695, ENSG00000278388, COL1A2-AS1, COL1A2, SGCE, PEG10,
PPP1R9A, LOC107986822, CCZ1P1, ENSG00000284707, RPS3AP26, BAIAP2L1, ZBED8L, CYP3A4, STAG3, GPC2, CASTOR3P, PILRA, TSC22D4, ENSG00000289760, ENSG00000184414, ENSG00000289886, GIGYF1, EPHB4, MIR4653, AC005096.1, POLR2J, RNU6-1136P, NFE4, ENSG00000239569, KMT2E,
RNU6-1322P, EFCAB10, LARP1BP2, CTB-30L5.1, LOC105375440, PIK3CG, PRKAR2B, LAMB1, ENSG00000180019, TMEM168, ENSG00000289630, AC092590.1, TFEC, TES, ENSG00000279086, ST7-AS1, ENSG00000273571, ENSG00000273596, ENSG00000288635, CTTNBP2, LSM8, ANKRD7, KCND2, ENSG00000227371, CADPS2,
ENSG00000289345, GRM8, GCC1, FSCN3, LRRC4, MIR129-1, ENSG00000289434, METTL2B, CCDC136, ATP6V1F, FLNC-AS1, TSPAN33, SMO, CPA4, ENSG00000274500, ENSG00000278055, ENSG00000286214, KLF14, PODXL, ENSG00000233263, ENSG00000236386, LOC101928782, AKR1B10, ENSG00000289175, AC083862.2,
STRA8, NUP205, FAM180A, RPS17P12, HIPK2, RNU6-797P, RAB19, ADCK2, AGK, AGK-DT, DENND11, CLEC5A, TRBV8-1, TRBV7-3, ENSG00000239944, TRBV9, TRBV12-1, TRBV6-6, TRBV5-5, TRBV5-7, TRBV12-3, TRBV12-5, TRBV14, TRBV15, TRBV27,
ENSG00000288882, TAS2R40, AC073342.2, OR2F1, RNY3, RNY1, GHET1, ZNF777, LINC00996, GIMAP6, GIMAP5, ENSG00000289470, TMEM176A, TMEM176B, KCNH2, NOS3, TMUB1, CHPF2, SMARCD3, AC005486.1, NUB1, MIR3907, PRKAG2-AS2, ENSG00000239911, XRCC2,
ENSG00000217825, AC008060.4, LOC105375594, LOC124901789, ENSG00000229365, LOC105375610, LINC01022, MIR5707, ENSG00000288985, ERICH1, MYOM2, ENSG00000253853, LINC03021, AGPAT5, ENSG00000249898, FAM86B3P, AC087269.3, PRSS51, SOX7, SOX7-AS1, MIR1322, ENSG00000269954, AC069185.1, MIR3926-1, MIR3926-2,
ZDHHC2, VPS37A, CNOT7, SLC7A2-IT1, PDGFRL, AP006248.6, LOC124900256, ENSG00000280215, LOC124901902, AC037459.3, C8orf58, LOC105379321, AC105046.2, ENSG00000253125, PEBP4, RHOBTB2-AS1, LOC254896, ENSG00000284956, LOXL2, ENTPD4, ADAMDEC1, ENSG00000287185, EBF2, PPP2R2A, AC011726.3,
PNMA2, PTK2B, CCDC25, SCARA5, FBXO16, AC108449.3, ENSG00000285601, LOC101929470, AC131254.2, RPS15AP24, DCTN6, DCTN6-DT, TUBBP1, ENSG00000279041, UBXN8, RN7SL621P, LNCMB2, AC124067.2, AC137579.2, ZNF703, ADGRA2, LETM2, AC069120.1, IDO1, AC007991.2,
SFRP1, NKX6-3, ENSG00000289921, ENSG00000289603, AC103724.3, AC090739.1, SMIM19, RNU1-124P, ENSG00000253186, LINC00293, ENSG00000215177, ENSG00000253330, CEBPD, AC064807.2, AC064807.3, ENSG00000254687, RGS20, LOC101929488, ENSG00000287301, UBXN2B, RAB2A, ENSG00000251396, AC068389.2, AC113143.3, AC022182.1,
ENSG00000255397, ENSG00000285971, BHLHE22, BHLHE22-AS1, LOC105375878, LINC00251, TRIM55, ENSG00000285655, ADHFE1, ENSG00000285791, AC009879.4, MCMDC2, SULF1, SLCO5A1, SLCO5A1-AS1, ENSG00000247570, ENSG00000288966, ENSG00000287230, MSC, MSC-AS1, TERF1, AC111149.1, CRISPLD1, AC009686.1, MIR5708,
RPSAP47, AC012533.1, ENSG00000253677, FABP5, ENSG00000254027, FABP12, AC060765.1, CA1, LINC02849, WWP1-AS1, CPNE3, MMP16, ENSG00000253553, LOC105375635, LOC101926956, FLJ46284, RBM12B, RBM12B-DT, RBM12B-AS1, TMEM67, AC084346.1, RPL34P18, ENSG00000275386, GEM, ESRP1,
CCNE2, SDC2, ENSG00000270682, RPL30, ENSG00000288752, AC016877.3, ENSG00000237704, FBXO43, MIR7705, ENSG00000253633, CTHRC1, RIMS2, ENSG00000253477, DCSTAMP, LRP12, ZFPM2, AC091010.1, TMEM74, LOC101927413, LINC01609, CSMD3, AC055788.1, TRPS1, LINC00536, RAD21,
RAD21-AS1, MIR3610, TNFRSF11B, HAS2-AS1, LINC02855, SACK1A, ENSG00000253410, FBXO32, ANXA13, AC100871.2, ENSG00000250727, LOC101927588, ENSG00000253227, TMEM65, LINC02964, POU5F1B, MIR1208, AC100822.1, ENSG00000254275, LOC124902022, AC011257.1, ASAP1, CCN4, ST3GAL1, ENSG00000261220,
LOC124900268, LOC101927822, TRAPPC9, ENSG00000280035, ENSG00000289263, MROH5, LOC124902031, TSNARE1, AC134682.1, JRK, ENSG00000253971, GLI4, AC067930.3, MROH6, ENSG00000255050, AC067930.1, EPPK1, MROH1, ENSG00000271698, TONSL, ZFTRAF1, AC084125.1, TMEM276-ZFTRAF1, RECQL4, LRRC14,
LRRC24, ARHGAP39, DDX11L5, PGM5P3-AS1, ENSG00000284986, ZNG1A, AL158832.2, DOCK8-AS1, AL158832.1, LOC124902108, RN7SL592P, PLPP6, SPATA6L, BRD10, MIR4665, RANBP6, MAHAC, AL513412.1, PTPRD-AS1, AL161449.2, MPDZ, AL162386.2, ZDHHC21, RNU6-559P, AL450003.1,
BNC2-AS1, SH3GL2, RNU6-264P, AL591222.1, IFNB1, IFNA2, IFNWP19, TUBB8P1, AL449423.1, DMRTA1, LINC01239, ELAVL2, AL161628.1, MOB3B, ENSG00000285103, RNA5SP281, SUGT1P1, ANKRD18B, ENSG00000231991, AL356489.1, RNU4ATAC11P, CNTFR, CCL19, AL355377.4, ENSG00000288586,
ARHGEF39, CA9, GLIPR2, MELK, FBXO10, ENSG00000255872, IGFBPL1, ENSG00000278077, ENSG00000288225, ENSG00000184523, AL512625.2, FAM88B, LERFS, ENSG00000289163, RORB, ENSG00000203321, PCA3, PRUNE2, GNA14-AS1, AGTPBP1, GAS1RR, LINC02872, ENSG00000288903, AL353752.2, ENSG00000290883,
CDK20, NXNL2, LINC02843, MIR4289, ENSG00000285907, ENSG00000278382, LINC02957, ENSG00000229694, LOC105379829, ENSG00000233081, ENSG00000225511, ENSG00000290644, ECM2, ENSG00000289031, ZNF169, LINC02603, SLC71A2, ENSG00000286850, AL807757.2, PRXL2C, ZNF782, ENSG00000159712, ENSG00000235494, TDRD7, AL512590.3,
FOXE1, PTCSC2, ANP32B, ENSG00000277828, TEX10, ENSG00000236763, ENSG00000234502, ENSG00000270982, ENSG00000270332, ENSG00000286536, MIR8081, AL359552.1, RPS15AP27, C9orf152, SHOC1, UGCG, ENSG00000250068, WDR31, ENSG00000237073, MIR455, AKNA, TMEM268, ENSG00000274919, LOC101928748, TRIM32,
ASTN2, MEGF9, GSN-AS1, AL162424.1, AL359636.1, AL359636.2, MIR601, LHX2, WDR38, RNU4-82P, RN7SL30P, MAPKAP1, MVB12B, AL356309.2, AL356309.1, AL161731.1, ZBTB34, LOC102723566, ST6GALNAC4, DPM2, EEIG1, ENSG00000234771, BBLN, MIR199B, MIR3154,
URM1, CERCAM, ENSG00000226355, LOC105376292, ENSG00000288924, AL136141.1, QRFP, FAM78A, ENSG00000289000, RAPGEF1, TTF1, AL445645.1, GBGT1, ENSG00000285245, MED22, RPL7A, STKLD1, SLC2A6, BX649601.1, PPP1R26, CAMSAP1, NACC2, LOC107987142, QSOX2, GPSM1,
AL592301.1, DIPK1B, SNORA17A, SNORA17B, ENSG00000281808, LCN8, CCDC183, ENSG00000272679, ENSG00000273066, TRAF2, MIR4479, FUT7, NPDC1, UAP1L1, RNF224, SLC34A3, BX255925.4, ARRDC1, ENSG00000283411, MT-TF, MT-RNR1, ENSG00000228572, CRLF2, CSF2RA, IL3RA,
P2RY8, LINC00102, ARSD, ARSL, ENSG00000228459, PRKX, STS, PUDP, MIR4767, FAM9B, ENSG00000282306, ENSG00000282501, HCCS, HCCS-DT, ENSG00000282840, TMSB4X, RAB9A, GEMIN8, AP1S2, GRPR, LOC100132857, CTPS2, LOC101928389, PPEF1, EIF1AX,
RPS6KA3, KLHL34, SMS, PRDX4, KLHL15, LOC124900492, PRRG1, ENSG00000250349, MID1IP1, AF241728.2, ENSG00000288856, LINC03099, ATP6AP2, ENSG00000189145, ENSG00000226641, RN7SL144P, FUNDC1, NDUFB11, RBM10, ENSG00000232009, ENSG00000235636, TIMP1, ZNF81, ZNF182, SPACA5,
ZNF630, AC244636.3, SUV39H1, PCSK1N, PQBP1, TIMM17B, PIM2, GRIPAP1, PRAF2, ENSG00000280116, PPP1R3F, CLCN5, GSPT2, LOC107985640, TSPYL2, AC233728.1, HSD17B10, TSR2, RRAGB, SPIN4, LINC01278, ZC4H2, RNU6-394P, MIR676, KIF4A,
PDZD11, LOC105373244, IL2RG, ENSG00000285171, LOC107985688, ZMYM3, CXCR3, LOC100129291, NHSL2, ENSG00000277577, ENSG00000291306, XIST, ENSG00000278039, DDX3P2, ENSG00000273974, ENSG00000275254, ENSG00000275625, SLC16A2, RLIM, MIR325HG, MAGT1, CYSLTR1, BRWD3, LOC124905202, SH3BGRL,
HMGN5, AL022151.1, DIAPH2, TSPAN6, TRMT2B, CENPI, ARMCX5, ARMCX5-GPRASP2, AL035427.1, ENSG00000223546, NXF3, TCEAL1, CLDN2, RIPPLY1, DNAAF6, NUP62CL, ENSG00000225728, PSMD10, ATG4A, ACSL4, ENSG00000289365, TMEM164, RTL9, AMOT, TUBAP6,
PLS3, PLS3-AS1, WDR44, DOCK11, ENSG00000279601, SOWAHD, ZBTB33, TMEM255A, GRIA3, MEMO1P4, TENM1, ENSG00000232599, APLN, XPNPEP2, ELF4, SLC25A14, ENSG00000238188, ENSG00000232787, ENSG00000241418, STK26, GPC4, ENSG00000232068, PHF6, HPRT1, LINC00629,
PABIR3, PABIR2, CT45A1, CT45A10, SAGE1, MMGT1, SLC9A6, MAP7D3, LINC00892, MIR505, EEDP1, LOC105373347, EOLA2, EOLA2-DT, MIR2114, MTMR1, CD99L2, HMGB3, TREX2, HAUS7, CCNQ, ENSG00000232725, AC245140.3, ATP6AP1, ATP6AP1-DT,
FAM50A, UBL4A, EEF1A1P31, SPRY3, TMLHE, RPS4Y1, AC006040.1, AC006157.1, LINC00278, ENSG00000233070, ENSG00000237701, ENSG00000273731, ENSG00000231988, ENSG00000226863, DDX3Y, TMSB4Y, ENSG00000290853, ENSG00000234620, TTTY14, TXLNGY, BCORP1, KDM5D, KDM5D-DT, TTTY4B
